# PC(18:3(6Z,9Z,12Z)/22:2(13Z,16Z))

Organism: Homo sapiens
Source: Harmonizome dataset HMDB Metabolites of Enzymes
Set type: metabolite
Association: protein-metabolite associations by manual literature curation
Measurement: association by literature curation

Genes (77):
- ABCB4 (ATP binding cassette subfamily B member 4)
- ATP8B3 (ATPase phospholipid transporting 8B3)
- CLC (Charcot-Leyden crystal galectin)
- PEBP1 (phosphatidylethanolamine binding protein 1)
- ATP11B (ATPase phospholipid transporting 11B (putative))
- PLA2G2E (phospholipase A2 group IIE)
- LYPLA1 (lysophospholipase 1)
- CEPT1 (choline/ethanolamine phosphotransferase 1)
- PLTP (phospholipid transfer protein)
- PLD4 (phospholipase D family member 4)
- SCGB1A1 (secretoglobin family 1A member 1)
- PLA2G4C (phospholipase A2 group IVC)
- APOA5 (apolipoprotein A5)
- PLA2G15 (phospholipase A2 group XV)
- ATP8A1 (ATPase phospholipid transporting 8A1)
- PLA2G2C (phospholipase A2 group IIC)
- PCYT1B (phosphate cytidylyltransferase 1B, choline)
- PLD3 (phospholipase D family member 3)
- SGMS1 (sphingomyelin synthase 1)
- BDH1 (3-hydroxybutyrate dehydrogenase 1)
- PLA2G4F (phospholipase A2 group IVF)
- ATP8B2 (ATPase phospholipid transporting 8B2)
- PEBP4 (phosphatidylethanolamine binding protein 4)
- PLA2G4D (phospholipase A2 group IVD)
- ATP10A (ATPase phospholipid transporting 10A (putative))
- MOGAT2 (monoacylglycerol O-acyltransferase 2)
- PLSCR1 (phospholipid scramblase 1)
- ATP11C (ATPase phospholipid transporting 11C (ATP11C blood group))
- ATP10B (ATPase phospholipid transporting 10B (putative))
- SGMS2 (sphingomyelin synthase 2)
- ATP10D (ATPase phospholipid transporting 10D (putative))
- PLA2G12B (phospholipase A2 group XIIB)
- LPCAT3 (lysophosphatidylcholine acyltransferase 3)
- PLD6 (phospholipase D family member 6)
- PLA2G12A (phospholipase A2 group XIIA)
- PNPLA6 (patatin like domain 6, lysophospholipase)
- LPCAT1 (lysophosphatidylcholine acyltransferase 1)
- PLD1 (phospholipase D1)
- PLA2G5 (phospholipase A2 group V)
- CHPT1 (choline phosphotransferase 1)
- LYPLA2 (lysophospholipase 2)
- PLA2G2D (phospholipase A2 group IID)
- PLA2G2A (phospholipase A2 group IIA)
- PLA2G2F (phospholipase A2 group IIF)
- ATP9A (ATPase phospholipid transporting 9A)
- PTDSS1 (phosphatidylserine synthase 1)
- ATP8B1 (ATPase phospholipid transporting 8B1)
- PLA2G4B (phospholipase A2 group IVB)
- PLA2G10 (phospholipase A2 group X)
- PLA2G3 (phospholipase A2 group III)
- PLB1 (phospholipase B1)
- PLSCR2 (phospholipid scramblase 2)
- PLSCR5 (phospholipid scramblase family member 5)
- PEMT (phosphatidylethanolamine N-methyltransferase)
- PLSCR4 (phospholipid scramblase 4)
- CHKA (choline kinase alpha)
- PLA2G6 (phospholipase A2 group VI)
- LCAT (lecithin-cholesterol acyltransferase)
- LRAT (lecithin retinol acyltransferase)
- ARFGAP1 (ARF GTPase activating protein 1)
- PITPNM1 (phosphatidylinositol transfer protein membrane associated 1)
- PLA2G4E (phospholipase A2 group IVE)
- PITPNB (phosphatidylinositol transfer protein beta)
- PLCD3 (phospholipase C delta 3)
- PLA2G4A (phospholipase A2 group IVA)
- PLD2 (phospholipase D2)
- PITPNM2 (phosphatidylinositol transfer protein membrane associated 2)
- PITPNA (phosphatidylinositol transfer protein alpha)
- PCTP (phosphatidylcholine transfer protein)
- PITPNM3 (PITPNM family member 3)
- ATP8B4 (ATPase phospholipid transporting 8B4 (putative))
- PLA2G1B (phospholipase A2 group IB)
- LPCAT2 (lysophosphatidylcholine acyltransferase 2)
- PCYT1A (phosphate cytidylyltransferase 1A, choline)
- ATP11A (ATPase phospholipid transporting 11A)
- ATP8A2 (ATPase phospholipid transporting 8A2)
- PLSCR3 (phospholipid scramblase 3)

Link: http://www.hmdb.ca/metabolites/HMDB08185
